ALKAL2 (Homo sapiens): relations recorded in curated interaction databases

ALKAL2 interacts with ACTA2 (BioGRID) [PMID 33961781]; ADGRV1 (BioGRID) [PMID 33961781]; ALK (IntAct) [PMID 26418745]; CACNA2D1 (BioGRID) [PMID 33961781]; CACNA2D2 (BioGRID) [PMID 33961781]; CD109 (BioGRID) [PMID 33961781]; HTRA1 (BioGRID) [PMID 33961781]; LRP2 (BioGRID) [PMID 33961781]; LTK (BioGRID) [PMID 33961781]; PON2 (BioGRID) [PMID 33961781]; POTEE (BioGRID) [PMID 33961781].